Gene list: kcnq1
Organism: Homo sapiens
Source: Harmonizome dataset GeneRIF Biological Term Annotations
Set type: biological term
Association: gene-biological term associations from literature-supported statements describing functions of genes
Measurement: association by literature curation
potassium channel, voltage gated KQT-like subfamily Q, member 1. This gene encodes a voltage-gated potassium channel required for repolarization phase of the cardiac action potential. This protein can form heteromultimers with two other potassium channel proteins, KCNE1 and KCNE3. Mutations in this gene are associated with hereditary long QT syndrome 1 (also known as Romano-Ward syndrome), Jervell and Lange-Nielsen syndrome, and familial atrial fibrillation. This gene exhibits tissue-specific imprinting, with preferential expression from the maternal allele in some tissues, and biallelic expression in others. This gene is located in a region of chromosome 11 amongst other imprinted genes that are associated with Beckwith-Wiedemann syndrome (BWS), and itself has been shown to be disrupted by chromosomal rearrangements in patients with BWS. Alternatively spliced transcript variants have been found for this gene. [provided by RefSeq, Aug 2011] (NCBI Entrez Gene Database, 3784)

Genes (35):
AKAP9 ANK2 CAMK1D CAV3 CDC123 CDKAL1 CDKN2A DCN DERL1 ERG HHEX IGF2BP2 INS KCNE1 KCNE2 KCNE3 KCNE4 KCNH2 KCNJ2 KCNMB1 KCNQ1 KCNQ2 KCNQ3 KCNQ4 KCNQ5
KLF14 MAF NAP1L4 NPPA OSBPL5 PPARG PTPRD SCN5A SLC30A8 WWOX
